Gene list: Angioedemas, Hereditary
Species: Homo sapiens
Database: Enrichr library DisGeNET
Set type: genes associated with a disease
Resource: https://www.disgenet.org

Genes (23):
- A2M (alpha-2-macroglobulin)
- ABCB6 (ATP binding cassette subfamily B member 6 (LAN blood group))
- ACE (angiotensin I converting enzyme)
- ALB (albumin)
- BDKRB2 (bradykinin receptor B2)
- C2 (complement C2)
- C4B (complement C4B (Chido/Rodgers blood group))
- CRP (C-reactive protein)
- F12 (coagulation factor XII)
- F3 (coagulation factor III, tissue factor)
- KLKB1 (kallikrein B1)
- KNG1 (kininogen 1)
- MASP2 (MBL associated serine protease 2)
- MBL2 (mannose binding lectin 2)
- MBL3P (mannose-binding lectin family member 3, pseudogene)
- NHS (NHS actin remodeling regulator)
- PLG (plasminogen)
- POMC (proopiomelanocortin)
- SERPINA4 (serpin family A member 4)
- SERPINA5 (serpin family A member 5)
- SERPING1 (serpin family G member 1)
- SPINK6 (serine peptidase inhibitor Kazal type 6)
- TLX1NB (TLX1 neighbor)
